microRNA set: RNA polymerase II intronic transcription regulatory region sequence-specific DNA binding (GO:0001162)
Species: Mus musculus
Database: miEAA, GO Annotations indirect mature

microRNAs (10):
- mmu-miR-124-5p
- mmu-miR-182-5p
- mmu-miR-18a-5p
- mmu-miR-24-3p
- mmu-miR-297a-5p
- mmu-miR-425-5p
- mmu-miR-470-5p
- mmu-miR-494-3p
- mmu-miR-706
- mmu-miR-7b-5p
